terminal bouton
Sus scrofa, Gene Ontology annotations

Terminal inflated portion of the axon, containing the specialized apparatus necessary to release neurotransmitters. The axon terminus is considered to be the whole region of thickening and the terminal bouton is a specialized region of it.

Identifier: GO:0043195
Synonyms: bouton; presynaptic bouton; synaptic bouton; terminal button
Parent terms: is a presynapse; part of axon terminus
Child terms with annotated genes: hippocampal mossy fiber expansion (2)
Aspect: cellular component
Evidence codes: IBA biological aspect of ancestor; IEA electronic annotation; ISS sequence or structural similarity

Genes annotated directly (2):
- AAK1 (AP2 associated kinase 1): located in, ISS
- PRSS12 (serine protease 12): is active in, IBA | located in, IEA

Genes annotated directly: is active in, IBA (15):
- CPLX4 (complexin 4)
- SLC18A2 (solute carrier family 18 member A2)
- UNC13A (unc-13 homolog A)
- SLC18A3 (solute carrier family 18 member A3)
- CALB2 (calbindin 2)
- SLC18A1 (solute carrier family 18 member A1)
- SCGN (secretagogin, EF-hand calcium binding protein)
- OPHN1 (oligophrenin 1)
- CPLX1 (complexin 1)
- AP3D1 (adaptor related protein complex 3 subunit delta 1)
- NAPB (NSF attachment protein beta)
- UNC13C (unc-13 homolog C)
- CPLX2 (complexin 2)
- NAPA (NSF attachment protein alpha)
- CPLX3 (complexin 3)

Genes annotated directly: located in, IEA (6):
SYP, RAB3A, RAB5A, LRRK2, NTRK2, AP1S1

Further genes annotated to more specific terms (2):
- MICAL1 (microtubule associated monooxygenase, calponin and LIM domain containing 1)
- TNN (tenascin N)
